Gene list: PMC8121977-mmc5.xlsx-Up In HSC Vs EC-Gene
Species: Homo sapiens
Database: Enrichr library Rummagene signatures
Study: PMC8121977
Set type: gene sets mined from supplementary tables of open-access papers
Resource: https://rummagene.com/

Labelled up (598):
ISLR, HTRA1, PRNP, CPQ, C1R, SLC19A2, ACTB, SRPX2, PCOLCE, LBH, CRYAB, CSRP1, CAVIN3, CCBE1, ZBTB16, COL16A1, MT1X, SFRP1, HMOX2, LOXL1, GSTA3, ECM1, SERPING1, NFIA, CAMK1D,
SEPTIN11, RERG, MSRB3, RTN4, NID2, THBS2, NAP1L1, GLIPR1, ANXA1, ANGPTL1, RIPOR3, ITGAV, PCDH9, CFD, FGL2, SLC38A2, NDRG2, STEAP2, AMOTL2, NIT2, IL11RA, ALDH2, PPIB, MTHFD2, RNF150,
PTH1R, CD81, BAG2, HLA-DQA2, SSTR2, SPSB1, GPNMB, PLIN3, APLP2, AASS, SDC2, ADGRE2, CERCAM, ECHDC2, NAAA, COL6A1, CCDC107, HS3ST3B1, IER3, COL3A1, COL27A1, SLIT3, RAB32, CNTFR, DSTN,
GPR183, CTSC, EPHX1, CEBPB, TMED2, RORA, EDNRB, SOCS1, HDDC2, HSD11B1, LHX2, OLFML1, CITED2, CCPG1, TUSC3, PNISR, ABCC9, RGS16, KANK2, TMEM47, GSTA1, HSPA5, FAM180A, LRRC17, TPM1,
TSHZ2, TENT5A, TMEM98, SEPTIN4, CRISPLD2, UGP2, COL4A2, ITIH5, BST1, SPART, INAFM1, PDGFRA, FBLN5, EGFR, TMEM100, PIM1, HLA-DQB1, FGF7, HLA-DMB, ANXA6, COLEC11, ACTG1, ID4, INMT, MMP19,
LSP1, PSAP, TGFBI, LGALS3BP, DENND2B, TCEAL7, LHFPL6, FSTL3, QPRT, OLFML3, HILPDA, COL4A4, GATA6, SLC39A7, TLCD4, FZD1, HGF, ASPN, TNFRSF11B, SVEP1, C1QTNF1, MBP, GEM, ADAMTS1, GUCY1B1,
GPX3, GTF2B, CELF2, HLA-DQA1, S1PR2, TEAD3, HLA-DRA, MMP23B, SYT1, CH25H, ADGRE5, SYNGR1, SEMA5A, NPR3, RNASET2, FXYD1, SELENBP1, HLA-DQB2, F3, STING1, S100A6, COXFA4L2, PHPT1, ITM2C, CAMK2D,
ACTA2, TANC1, GLT8D2, TCF21, MRPL32, DOK5, ITGBL1, ARMCX2, DPT, LTBP3, DKK3, PAG1, CCN1, COLEC10, PTGER2, PTPRK, DDR2, DSEL, SBDS, NR1H4, ZBTB38, GSTA2, BGN, CD164, SMIM3,
PALLD, THBS1, ANK3, PTGIR, ITGA1, ATP1B1, SRPX, FHL1, FERMT2, VASN, SPINT2, TCEAL1, PEG3, AGTR1, ISCU, RARRES2, IMPDH2, ATRAID, TNFRSF12A, ZNF703, VIM, MASP1, HSPB6, GGT5, USP10,
RHOBTB3, DCBLD2, DCN, RBPMS, CIRBP, GRHPR, ZFP36L2, CFI, SYTL2, CTSF, LTBP4, STEAP4, SPON1, LRRFIP2, MPZL1, FKBP10, SOD3, UGDH, CKB, UBE2E2, SERPINF1, FOXO3, PTGDS, LRRFIP1, ALDH1A1,
GRK5, SELENOM, AGPAT2, FGFR2, COXFA4, ANTXR2, ARHGEF26, COL12A1, VCL, AXL, ADAMTS13, MT2A, CDC37L1, ST6GAL2, RGS2, HLA-DMA, CCDC146, TPST1, PDLIM4, FRMD6, TSPAN4, FIGN, PODN, CD44, LAMB1,
CD63, PLEKHH2, FRZB, HNMT, HLA-DRB3, BNIP3L, CREB3L1, MYLK, RND3, PROS1, FBLN2, BMERB1, PDIA3, S1PR3, SNURF, EPS8, MORF4L2, IRS1, ANGPTL2, CST3, SPRY1, COL6A2, CD248, IRF1, GADD45B,
TNFRSF21, RCN3, UAP1, PLAU, SPTSSA, RBP1, RAB34, ERRFI1, PTN, FBLN1, BDH2, SNAI2, CSRP2, CDH19, TWIST2, GAS1, PMP22, FN1, ADAMTSL3, BMP10, ADH1C, ADH1A, TMEM176B, CNTN4, ELN,
OGN, ADI1, KCNJ8, APOE, ARID5B, MSC, IGFBP6, SSPN, GFPT2, PDE3A, CBX6, CD99, MLLT11, HAS2, CYGB, APOH, BAMBI, PDE1A, KANK1, CDH2, LIMS1, CXCL12, GLIS3, TGFB1I1, PDGFRB,
GSTM5, HSPA2, CHRD, GPC1, ANGPTL6, CLEC11A, COL1A2, COL5A2, MICALL2, HLA-DRB5, LGALS3, ADH5, SAMD11, PPP1R14A, MFAP4, ITGB1, CXCL14, CAMK2N1, TRIP6, SLC35B2, GSTM1, HHIP, PLAGL1, NFASC, TNXB,
NABP1, PEBP1, CCL2, MYL9, GPC6, KAZN, SERPINE1, AOPEP, MRPS6, PHLDA1, MYO1B, DEGS1, SGCE, ACTN4, SCARA5, C3, GPC3, KRT8, PTEN, ABI3BP, PAWR, SCPEP1, ANXA5, GSTM3, DMD,
PLD3, RAMP1, PLOD1, CHID1, ARL6IP5, IGFBP5, TPPP3, SNCA, LRP1, ACADVL, SPATS2L, KIAA0040, PROCR, BMP1, AEBP1, ADH1B, WFDC1, BATF3, NUPR1, BCL6, TMEM59, VCAN, HMCN1, QSOX1, VEGFC,
BMP5, TYMP, HAND2, GADD45A, KRT18, TNXA, F10, TMEM176A, CNN2, ECM2, SORBS1, NTRK2, NT5C, IGFBP3, SNRPN, PNRC1, COL6A3, RSPO3, CALM2, LMO4, SAMD4A, ACTN1, MAP1LC3A, LIN7A, FIBIN,
VMP1, RGCC, LAPTM4A, MEST, EIF4A2, NGFR, YWHAQ, CFH, ADAMTSL2, DACT1, PRELP, LTBP1, SKP1, LAMP1, HLA-DRB4, POSTN, GLUL, C7, MMP2, FKBP7, FMOD, SGCD, IGFBP7, TP53I13, TYROBP,
CTSK, CEBPD, ARHGAP10, CAB39L, FHL3, GSTA5, LAMA2, CHPF, FAM3C, FILIP1L, ADCY3, RGS5, ACSL3, C1S, CALD1, SDC4, FHL2, LRAT, NOP56, GUCY1A1, VKORC1, EFEMP1, PAMR1, SEPTIN7, HAS1,
ABCA6, PPIC, VIPR1, TSLP, CD74, COL1A1, PRKAR2B, SPARC, ABCA8, PLEKHA5, LMCD1, SYNPO2, MFGE8, EXT1, NUCKS1, TWSG1, LUM, ARHGAP15, NOTCH2, USP53, PLAC9, TAGLN, ANTXR1, FSTL1, TBXA2R,
COL5A1, BSG, CCL21, JADE1, PGM3, RNF146, CCDC3, COL25A1, HLA-DRB1, COL14A1, SGCA, PER2, TMEM204, OS9, CYBRD1, NTF3, MRAS, H2AJ, MED22, MOK, FBN1, P4HA2, PRKG1, ARHGAP24, EFEMP2,
DSE, OAT, NNMT, SERPINE2, KCNE4, FLNA, G0S2, CYBA, DBH, THY1, MEGF6, CD302, GDE1, COX7A1, RBMS3, LGALS1, MAP1B, AOC3, PARD3, TMED10, EMILIN1, SPHK1, MAP3K8, SPRED1, DAAM1,
CCN2, LARP6, BICC1, ADAMTS2, NDN, LMNA, NEXN, SPRY2, SON, ABCA1, DST, CCDC80, PPP1R12B, SIDT2, SPON2, MXRA8, PDLIM3, ACTL6A, LRPAP1, PGF, MLH3, TPM2, RGS4
